# PMC3781103-pone.0074993.s004.xlsx-231-468 Overlap-DOWN-Table S2

Organism: Homo sapiens
Source: Enrichr library Rummagene signatures
Set type: gene sets mined from supplementary tables of open-access papers
Resource: https://rummagene.com/

Labelled down (30):
AGPAT5, AHNAK2, ALDH1A3, CA9, CTSB, DPYSL2, DUSP1, EDN1, EIF3E, ERRFI1, EXOSC2, GDF15, GNA15, GPRC5A, IRAK3, LOX, NOG, NRK, PAPPA, PARM1, PRSS23, RGS2, TMEM45B, TNFRSF10A, TNFRSF10B,
TNFRSF10C, TNFRSF10D, TNFRSF11B, UTP23, XK

Study: PMC3781103
